AT1G20910 binding targets (part 1 of 2)
Arabidopsis thaliana, Plant Cistrome DAP-seq (O'Malley et al. 2016)

Family: ARID
Product: ARID/BRIGHT DNA-binding domain-containing protein
GEO sample: GSM1925141
Assay: DAP-seq on native, methylated leaf genomic DNA
Peaks: 10683
Target rule: peak summit from 1,000 bp upstream to 200 bp downstream of the gene start

Genes with a peak near their start (3699):
AT3G51690, AT1G52695, AT3G47050, AT5G19700, AT2G19572, ARA1, AT5G03020, AT1G22850, AT3G28670, AT3G61610, AT5G07820, WRKY12, AT5G03220, ENODL1, SAMC2, AT5G56240, ATTPS6, VIP5, EDA32, LTP12, AT3G22270, CID7, FHY3, AT3G02740, AT3G21770,
AT1G61160, AT1G53025, IAMT1, AT3G27570, AT5G20856, RECQSIM, AT5G50170, PI4K GAMMA 7, PUB45, AT3G17340, AT4G22000, AT5G09462, AT5G45720, AT2G41920, PGLCT, AT5G24450, AT1G24610, SCD1, AT1G47410, AT5G40270, EDD1, AT4G36791, SNOR30, ST2B, AT3G19595,
3BETAHSD/D1, ACX5, PP2A-1, AT5G48750, ACD11, LEJ2, ADF1, ESB1, AT5G42450, AT3G24530, AT4G21366, AT4G10080, AT1G02965, AT1G30200, AT2G41060, ARGAH2, AT3G61180, AT1G52155, AT4G10450, AT1G08592, AT1G72580, AT4G36590, AT3G62350, AT5G24230, AT1G26740,
AT1G67210, AT2G25370, AT4G34810, AT2G16900, CYP76C1, SUC5, AT3G45242, TPS5, AT4G16030, CRU2, AT4G02310, AT2G19700, ROPGEF13, AT1G44920, SBT3.5, AT4G19400, AT2G05914, AGD1, AT3G17560, HA1, AT5G42232, RGTB2, AT5G44380, PNG1, EULS3,
AT3G44755, PR4, AT1G71360, AT1G50970, MAP18, LCR38, MSRB6, NAC019, MKK3, DCP2, PAP23, UGT75B2, AT5G44010, AT2G20619, AT5G07850, AT1G32337, FD3, AT4G20790, AT1G20250, AT5G35370, PSS1, AT5G26290, AT1G77610, TOPP7, UBP23,
AT5G49960, AT2G20390, AT1G61640, AT2G17295, AT5G15740, RNS1, AT2G26500, AT5G42146, AT2G42770, AT2G02400, AT5G56260, VPS60.1, AT5G36200, AFH14, AT1G73200, AT2G43860, AT5G42910, AT5G11090, AT3G58670, SCPL43, TLP6, LBD9, HDA6, NAF1, AT3G50570,
AT4G25070, AT5G37610, AT1G76880, DCP5-L, AT5G43190, AT4G18000, AT1G10717, OBE2, AT3G44160, AT5G05570, AT2G28010, AT3G03580, AT5G06970, Phox1, AT1G24210, AT4G08345, CRL, NRPE3B, AT3G22710, AT3G57890, RBP45A, AT4G03565, FAR6, GK-1, AT3G47680,
SUVH2, AT4G08876, AT1G22060, CBP20, PHT2;1, AT3G04990, AT5G61170, AT1G31530, ARFB1A, CHX24, ORP1D, PDH-E1 BETA, AT5G09850, AT2G31050, bZIP48, AT3G07110, AT5G41630, MYBC1, BOP1, AT5G07842, AT5G41590, AT1G42525, WPP3, SK14, AT4G28397,
AT4G25770, PDIL5-3, MIR169j, AT3G15570, AT1G30870, ABCG25, AT3G43260, AT4G16165, AT5G46140, ABCB23, CIPK19, AT5G48190, AT1G49050, AT1G67530, AT4G22870, SPR1, AT5G35540, bZIP2, AT1G06090, AT5G37480, AT4G19925, AT5G37560, AT2G44250, LINC3, DAW1,
AT5G48595, cPT8, AT3G26510, RAB28, AGT3, AT2G03370, AT5G29624, AGO4, AT4G10870, NAC001, AT3G62336, NRPD2A, AT3G25410, ELF4-L2, AT1G33950, AT5G16070, AT4G02340, AT3G07670, AGL96, AT5G40830, SDE3, STI, AT4G35410, GATA29, AT3G06570,
AT2G20010, MEE31, MES17, AT4G08520, AT3G24508, AT1G49900, AT3G14480, AT3G14475, WRKY3, AT3G21100, AT5G09461, PYL12, LURE1.1, AGD13, AT4G32100, AT1G36050, AT5G27530, AT3G57070, PTB1, AT5G59770, AT4G04340, AT3G49550, AT5G24210, AT2G14850, AT2G46320,
AT1G67480, ABO3, AT2G16940, AT1G62950, DAYSLEEPER, PSBY, AT2G47320, AT5G03345, AT3G12510, PEX19-2, AT3G07820, AT3G28990, B73, AT1G33020, dNK, AT1G36990, AT1G67180, MPC, AT2G39300, MSBP1, AT5G12350, AT1G74990, AT3G43520, AT1G02320, AT4G20880,
scpl38, SMC3, AT3G44240, AT2G31425, AT3G04900, AT4G26910, AT4G36970, AT2G18770, AT5G41830, ABIL4, ERF11, AT1G02960, AT1G14640, AT4G02880, ARA4, AT1G34570, ARFA1D, VPS60.2, AT1G54820, AT2G23530, AT4G08580, AT5G43150, AT5G23700, AT4G04925, SNOR111,
INT2, AT2G04230, scpl47, AT1G50060, AT1G60760, AT2G18630, AT1G51900, LBD8, AT4G25310, AT1G30470, AT5G22310, AT5G19500, AT4G17850, EMB1075, AT3G58660, ALB1, COV1, AT5G15080, AT1G24310, AT1G49960, SUS1, AT4G11030, AT2G19120, TOP1ALPHA, AT3G01880,
AT5G41420, AT1G35830, DGK5, AT4G06676, RPSAb, AT2G27080, AT5G02140, AT3G48208, AT4G19750, AAR3, TPR3, AT1G45403, SYN2, LEA18, HMGS, AT2G28370, AT4G13160, AT3G03510, ROT3, GAUT1, PRT1, AT2G15000, LAC2, AT1G29200, WRKY60,
AT5G38090, AT1G48820, AT4G08263, AT1G58060, AT1G34020, GASA5, AT2G33490, AT3G20900, AT3G44718, AT4G32080, SCL14, HYL1, AT4G17718, SPL9, AT4G39760, SK16, LAG13, AT1G42470, MDAR4, EMB3135, AT5G59000, AT2G39795, PTR4, CAM3, ABF2,
RLP53, AT2G33630, GolS1, IPT8, AT3G61500, AT3G26445, AT1G55550, AT2G04520, AT4G09070, AT4G23840, PIP1;4, AT3G62430, WRKY30, AT4G12670, GLX2-4, PUP18, VIM4, AT1G79130, SFP2, AST91, AT5G08650, PIA1, CYB-1, AT1G41920, AT2G14285,
NDL1, AT4G08230, LCR7, SAY1, AT2G12400, AT1G30790, MYB47, AT5G17010, ATGA2OX3, AT3G24780, AT2G45100, MC5, AT5G61720, AT1G77580, AT2G04800, GH9B17, GGT1, ACA5, AT3G43230, RTV1, AT1G79160, AT2G26470, AT2G04370, AT5G57070, AT1G19170,
AT2G01820, AT1G48230, AT1G67420, HERK2, ATPI4K ALPHA, AT4G10600, SK1, IOS1, AT5G63087, LCR37, AT5G25010, BLH8, AT2G17705, XRI1, AT4G22050, AT1G03540, AT1G64235, AT5G53570, ATNTT2, DDB1B, CYP71B19, FOLK, AT4G02300, AT3G30390, AT5G19490,
AT3G58560, B160, AT2G32550, AT5G49680, AT5G55505, AT1G03280, AT5G41350, AT4G04614, CYP705A32, XIA, AT5G46500, AT5G33393, AT1G04040, AT2G05635, ROT4, DA1, AT5G17720, AT4G17140, AT3G10510, AT4G38690, AT3G49300, AT3G10595, ESE3, LCR17, MES1,
AT2G17600, AT5G67620, CYP71B37, CR88, AT3G26750, AT4G05030, XPO1A, AT1G43665, AT5G45350, AT5G45960, AT4G39830, AT5G43920, CDPK9, AT1G64830, MGDC, AT5G22970, SGS3, AT3G49210, ARFC1, SYP32, ABCG24, AT4G08151, UMAMIT38, AT2G14846, CYP71B25,
CEL3, COR15A, RHA2A, AT1G63640, AT4G15970, AT5G19590, AT1G56220, CYP705A1, AT5G41400, AT3G32980, BPM1, AT5G17180, MIR403, AT1G22067, AT1G63840, AT5G37740, AT1G13635, AT5G11425, AT3G45580, RIC6, AT3G13370, AT1G36950, AT5G56420, AT3G16210, AT3G22100,
AT5G48655, YUC6, AT2G32140, AT2G04690, AT1G78480, GSL04, BTS, VGDH1, AT3G12345, AT2G01510, SHP2, FEI2, AT5G03330, GLL22, AT3G01300, ABCD1, PYL2, KT2, GRF3, RPE, AT5G44860, XTH25, AT2G27390, CRCK2, AT1G57777,
AT3G44100, AT4G30770, MIR169i, AT1G30240, PP2-A11, HSP70, BPS3, AT5G55560, EMB2745, HPT1, AT1G67060, AT1G04140, AT5G64420, MIR165a, GPK1, AT1G47470, AT3G47140, EXO70E2, AT3G27140, AT1G32030, UBC23, RLP6, PRMT4A, AT3G14520, AT4G14050,
LACS6, AT1G32260, AT4G09462, AT4G09620, ABCG34, AT1G09710, EOL1, WRI1, AT5G23650, SWEET7, AT3G19100, AT1G34200, UBC31, ATPXG2, AT1G35630, AT2G18320, AT1G74490, AT5G57170, LSU1, AT4G15470, TRM10, GS2, AT5G14480, AT3G29185, AT5G23550,
AT1G47740, MKK6, AT3G24513, BZIP60, AT2G16800, AT3G27990, TLP18.3, MYB113, AT2G37420, VLN4, AT1G34070, CSLB06, AT2G02170, AT5G42370, SERPIN1, NodGS, NET4A, AT1G06440, AT2G02730, AT5G03905, SAB, TIM17-2, CRK39, AT3G60800, AT1G53282,
XERICO, CMPG2, AT1G22180, AT1G55700, MHK, RALFL29, PRMT7, GolS5, AT4G34920, AT3G42870, AT5G04380, AT2G15560, AT3G43120, CRK, ABCG5, HVA22F, AT5G54569, AT5G37000, AT5G38840, AT2G16505, CVP2, AT2G24960, RHB1A, AT2G01050, AT4G14358,
VAB3, HON5, AT1G53190, EIR1, AT1G07128, AT1G66780, WDL1, AT3G60990, AT4G33120, CRF10, AT5G27770, LACS4, AT3G54270, AT2G23680, AT5G35430, UGT71D1, AT5G03230, AT1G13630, AGL85, AT3G02160, AT1G34640, AT3G14820, AT2G27320, AT2G03320, PLAT1,
AT1G50220, IGMT2, AT1G67340, AT3G02890, AT5G03710, AT2G20400, AT4G17590, NRPB4, AT4G28775, AGL48, AT2G38152, AT1G24300, LIL3:1, AT4G16024, AT2G38630, AT1G49560, CEF, AT3G61118, SAM-2, AT1G35210, FLA12, AT2G38300, AT1G47317, NOI, ASL15,
AT5G14140, AT5G03500, DML2, PGR5-LIKE A, YLMG1-2, AT1G52130, IWS2, AT5G26150, AT1G58110, AT3G18060, AUG3, BIP2, AGD4, DEG14, ACS9, AT5G47890, AT1G52670, AT1G70150, AT1G29530, AT3G46930, PPOX, AT3G61660, AT5G45790, RABA2D, AT5G25422,
AT1G12015, GSTU15, AT4G10390, AT5G41720, AT2G32280, AT5G44705, MIF3, PIN6, CLASP, AT1G72230, AT1G61260, XIE, AT4G13360, AT3G10970, AT5G51380, AT1G27565, AT1G64430, AGL54, CKL13, AT3G46920, AT1G73120, AT2G16030, AT1G66000, TUB9, AT1G52825,
AT3G20460, HINT3, AT1G13755, HSP81-3, AT2G15020, DGL, RBE, AT3G01740, AT3G24610, DR4, RLP46, TBL1, AT5G38100, AT3G47530, AT5G20050, AT2G43800, AT2G25409, AT1G61620, HSP101, AT1G49290, AT2G16016, AT5G40050, AT2G36792, GATA27, AT1G20690,
AT5G65480, CYCT1;1, SCRL22, AT3G27640, AT3G22910, AT1G24010, IIL1, AT3G18600, AT5G51910, AT1G51990, AT3G61960, TRX3, AT5G44820, AGP14, CKX7, FRO1, AT5G48790, AT3G29255, FUS6, AT4G21926, CDPK2, MBF1B, AT5G22600, AT3G04854, AT5G28442,
bZIP6, AT4G24090, AT2G44280, AT5G26740, RLP9, ACAT2, AT4G14368, AT5G35605, Hop1, AT4G02871, MAG2, AT3G17155, AT4G15460, AT2G14440, AT2G43270, AT5G36000, ROPGEF4, AT3G50040, LPAT5, AT2G23210, AT1G22470, AT5G12010, ATERDJ2A, AT4G09670, POLH,
AT1G47730, AT5G42850, LUG, AT1G48730, AT5G55600, AT4G28920, AT1G64840, GGP1, MYB78, AT4G18860, AT5G15670, AT5G65440, AT2G18140, AT1G09510, AT3G43900, NAC13, AT4G36550, AT5G49215, AT2G17850, PIN5, AT1G68330, AT5G40150, CRR28, MLO8, PRT6,
AGK2, AT4G22265, AT1G13130, AT5G47229, PYD2, AIG1, AT5G48175, CIP8, AT2G22070, AT1G34220, AT5G01300, MBD13, TTL1, NAC095, NG1, TPX2, VPS11, EXPA23, AT1G57700, AT3G17430, AT2G03580, BETA-VPE, AT4G32295, AT5G06350, AT3G50150,
RR13, AT5G53780, AT2G27930, LPP2, AT2G23840, RMR1, FAR1, CID12, AT5G11412, CSLC04, PP2-A5, ERF104, ABCB22, AT4G07825, AT2G16930, ALL1, AT5G45540, AT3G29050, VTC2, CLE8, AT2G30460, AT5G24830, AT2G22802, AT3G09735, AT4G11770,
AT3G11000, LCR53, AT1G80470, AT5G28740, AT3G48760, AT4G14990, PAD3, EIF3A, AT1G51430, AT1G10490, LCR86, AT2G40760, AT4G12500, GSTF9, AT3G48950, AT2G38890, AT1G76230, AT2G40310, AT3G59240, AT5G01750, AT5G24260, VPS54, AT1G71450, AT2G07180, AT4G13495,
AAP5, AT2G06095, AT3G09140, AT3G01660, APT3, AT4G13150, AT3G26920, OBP2, AT4G09060, AT4G35080, DFR, AT1G10385, Kin3, APR3, AT1G49360, ST4A, AT5G02930, AT3G27906, AT5G62627, AT1G01500, AT2G05220, HEMA1, NPSN11, AT5G35995, HB-3,
AT4G33110, AT1G69800, BSL3, AT2G44175, AT4G12617, HST, AT1G34380, AT1G63220, ABA4, AT4G15080, AT4G04730, AT5G40140, AT3G53170, AT1G35340, AT5G47940, AT4G11450, AT5G38690, AT5G65860, RAP2.4, AT5G06980, AT2G01460, AT1G25510, EXPA5, CSI1, AT2G32430,
AHL1, ATI2, EMB1674, GLR2.9, AT3G49040, AT5G19090, AT5G11460, ORP4A, AT1G03020, SBT4.13, AT2G26810, AT4G10620, AT1G28240, AT5G37150, AT5G01430, AT5G02435, WSIP2, AT4G12000, AT3G12350, AT5G53010, AT5G35375, AT1G53285, LEC1, AT5G28919, BPC3,
GH9B5, AT1G68500, AT5G10950, RAD51, SCPL27, AT4G37950, OZF1, AT4G11750, AT3G46610, UCL1, MMP, ABF1, TRM19, ADC1, AT1G34300, AT5G11310, AT1G12030, AT3G55490, AT2G31420, 4CL5, AT4G14746, UBC8, AT4G08485, AT1G55805, AT2G15292,
AT4G28930, AT2G26120, AT4G22513, AT4G15700, AT4G10695, KAS III, ATXR2, XYP2, PID2, BRG3, AT4G30100, 4CL8, RTNLB13, OFP12, AT3G59670, AT5G37890, AIR12, AT3G27610, NUDT11, GLX2-5, AT5G47435, AT3G24480, AT2G10260, AT1G35461, AT5G11220,
AT5G42350, AT3G12830, AT1G26796, AT1G71940, SCO1, AT1G08220, AT1G36350, AT1G53290, AT3G24612, AT3G26860, AT4G24630, AT1G33070, SAG12, WEE1, ATPC1, AT1G53440, GAE5, AT1G47389, BIA1, AT5G37030, AT5G47430, DREB2A, CML43, AT2G34320, AT1G11765,
SWEETIE, AT3G12587, AT1G69060, AT3G26511, AT4G15060, AT5G22150, AT4G39630, AT1G65210, AT4G37880, CYP71B28, PTR1, AT1G47485, PHT4;1, PIRL9, SMT2, AT1G58400, ACS4, PEN3, nPAP, PFD5, XPB2, EML1, AT5G58900, AT3G52630, SEC15B,
AT3G26720, AT3G59870, ERF8, AT4G10700, AT5G42620, AT4G36790, AT2G16040, AT1G22767, AT3G45638, AT3G45090, AT5G48730, JAZ8, AT5G03850, ATMIN7, AT5G24355, AT5G28060, AT1G10720, AT1G03830, AT2G05830, AT4G14000, AT5G51300, RABB1a, PGGT-I, CLH2, AT4G13450,
OTS2, HFR1, AT5G44350, AT2G26790, RHA1, MIR865, AT4G21060, AGP24, AT3G24614, CCS52A2, AT5G08270, GGT2, LTI78, AT1G77280, AT5G38200, AT2G24645, RAP2.10, CAT2, AT4G35985, AT2G03667, PCN, AT1G55207, ATM, AT5G11730, AT5G17730,
SOS4, PROPEP3, ORP1C, AT3G16080, TBL23, AT5G62280, AT4G24200, AT5G04460, AT1G06135, AT3G25597, AT2G11271, AT2G04400, PAP12, AT2G18850, ABAP1, AT1G51090, BCA3, AT5G32440, CYCB2;1, RFO1, AT1G77880, AT1G54445, ALDH3H1, EMB3142, AT5G45240,
AT5G65274, AT3G32940, HB-2, CYC3B, AT5G43420, AT5G38620, AT1G02380, AT5G42320, HMA3, AT5G35690, AT2G42080, MPK14, AT3G07380, AT1G71320, AT1G63057, AT2G32600, AT5G53500, NAC070, KAN, AT5G61290, ETL1, ATOZI1, AT5G16453, MES18, AT1G52100,
NAC103, TOP6B, AT2G40995, AT5G06180, AT2G45750, VFB3, AT4G12005, AT3G16895, FIM5, AT1G68280, AT1G03960, AT4G10895, RKL1, AT3G27835, REV1, AT1G36060, XTH29, RALFL34, AT2G20605, AT3G12410, AT2G26520, VSR4, Cand3, AT4G16150, AT5G04440,
VPS41, SKS6, AT1G11620, AT1G33770, AUG6, HSFC1, CBL2, UBQ11, BIO1, APS2, AT4G29440, AT5G12400, AT2G33220, AT1G68552, AT1G60890, AT3G59590, PLPB, AT1G49750, FLP, NAM, AT1G16630, FBR12, AT2G32275, BPM2, DREB26,
AT3G27900, AT5G61670, RPN1B, AT5G24600, PERK15, RXF12, AT1G22160, AT4G00270, AT5G52890, AT5G06490, ZDS, AT5G20858, TUA6, AT5G60380, NSP5, RAN-1, AT3G62000, DOF4.4, AT1G66690, AT1G44820, AT3G61480, AT3G55410, AT2G44030, AHP2, AT1G70080,
PERK4, ddf2, FBS1, LysoPL2, AT2G38995, AT1G07135, AT5G22140, AT1G08750, AT5G27750, CYP79B2, AT2G25690, UMAMIT46, AAE16, NTMC2T4, AT4G19480, AT1G12855, AT1G70770, AT1G26290, AT2G39320, AT3G47200, TOR, AT2G22482, AT1G07750, AT1G04445, AT1G53400,
AT3G27884, AT1G56415, APRR6, AT1G72590, AT4G11020, RAP2.9, AT1G28305, PIS1, AT4G01150, AT1G34770, AIR9, AT1G53035, AT4G39720, CEST, MUM4, AT5G51890, AT1G19025, AT2G09795, AT3G26000, OSM34, MGT1, AT2G36860, CYP71B5, AT5G41560, SCL8,
AT5G64870, LDL3, CAT7, AT5G42235, AT3G16530, AT4G28770, AT3G14855, AT1G61667, AT1G66045, AT1G34470, AT5G52530, AGP31, UMAMIT2, PAF2, JAZ3, AT2G38823, AT4G33640, GME, AT1G32740, AT4G26820, AT4G13730, AT3G12010, AT2G16250, MOB1-like, AT4G00124,
AT2G05310, AT5G17233, AT5G30490, AT5G57815, AT3G57630, AT5G46900, ZIP7, MIR395c, HSD6, TOPP5, AT4G28360, TRM8, AT5G50840, AT4G00390, MURE, AT1G57565, AT2G01240, SKD1, CYP71B2, AT1G51400, AT3G60238, AT5G49870, AT4G10613, AT4G11560, OTP51,
AT1G73460, AT1G56610, AT2G20210, GATL7, AT5G41170, THY-1, AT1G36732, ARG1, AT3G52800, UGT84B2, iqd17, AT2G28320, AT5G42325, NRPB2, AT1G15620, LBD27, scpl10, FH8, ECT4, AT3G44820, TXND9, CYP708A2, DOF1, AT4G33040, GH9B1,
AT4G08260, UMAMIT8, RGXT1, AT1G24440, AT3G04721, CHIA, LSP1, AT4G08028, AT5G64816, FLA21, AT1G73130, DIP2, AT2G40800, AT3G44935, GSL05, AT2G30930, LPLAT2, AT2G19010, CAM1, AT1G51890, SKP2B, AT2G17525, AT3G42180, AT1G55040, UBP20,
AT1G11920, IMPA-5, AT2G31940, GSTU27, MYB3R-3, AT3G10290, AT5G07675, AT5G11430, TBL41, AT1G64470, AT2G45820, ECT5, FMO GS-OX1, AT2G36580, STE1, GAUT14, AT5G13360, AT3G22421, CYP81D6, UGT76D1, DREB1A, TRM23, AT1G26771, AT3G52710, GRXS17,
AT1G49260, CYP89A2, AT3G25840, AT2G19130, APRR4, Phox3, AT3G50620, ARSK1, AT5G42640, PARP1, AT3G46600, AT3G50520, AT1G78060, AT1G63310, HESO1, AT1G19200, LBD16, AT2G16880, AT1G38131, AT4G02940, AT5G18510, AT5G05360, HDG8, AT3G12000, GLE1,
GLP4, DEG6, WRKY17, AT1G08870, AT5G40060, AT1G02770, AT3G06770, AT3G25210, HY2, ABCF1, MYB65, AT2G07521, POLA2, ARI3, AT4G22090, CPZ, AT2G20050, AT2G40316, RTL1, AT5G45640, UBC3, AT1G21864, SUC8, AT5G51105, PDF1.2c,
AT5G27238, AT3G51100, AT5G42290, AT1G34340, CHX6A, AT3G25610, AT1G05805, AT3G19360, CPK27, AT5G52815, AT5G40450, AT1G43770, LCR9, BARS1, SWI2, AT4G13580, DUO3, AT2G19460, AT3G07660, AT-HSFB2B, AT1G35183, MYB70, AT4G16200, AT3G28520, AT4G14820,
NRPB6B, AT1G19460, AT5G46874, AT1G57790, AT2G19000, AT2G35260, RAD23D, PnsB3, ACT9, AT1G17780, AT4G10530, AT5G13210, AT3G17830, LBO1, ATCSLB05, AT2G06090, AT5G47070, CXIP4, PYL1, AT2G05530, PUM15, AT3G47543, AT2G40720, AT1G72700, AT1G05291,
AT3G22345, AT4G26288, PMEPCRA, PFS2, XTH17, AT5G45510, sks5, FOLB1, AT3G29410, AT5G12220, AT2G18010, AT2G16405, AT1G34320, XRN2, AT5G18750, AT5G03775, AT5G23640, PIMT1, AT3G52570, MAKR5, ARABIDILLO-2, PAB5, AT5G44250, AT5G22100, AT2G16790,
AT2G23970, MTK, BGAL7, AT1G04490, AT1G12530, ABCI21, AT3G15940, EMB2768, BAS1, AT5G28660, BGLU40, CYCD6;1, AT2G29040, AT5G42530, AT1G63055, AT4G18340, NANA, CYCD1;1, AT1G61750, AT1G20940, AT5G02640, AT4G34800, TT5, emb1345, TRXF1,
AT5G28500, AT5G35530, AT3G06200, AT2G18220, TSB1, AT4G07950, AGP1, AT2G04395, NDP1, AT5G23212, AT2G04235, AT1G75730, AT3G60440, AT1G68250, AT1G07280, AT2G36560, AT2G10537, AT5G63680, AT5G66440, AT2G30820, AT3G23910, AT1G68600, AT3G47490, NIP1, AT1G11670,
AT5G19760, APR1, AT4G16530, AT2G05590, AT5G43540, SINAT2, WSD1, UBP9, LCR84, OXP1, AT5G28820, UMAMIT32, PP2-B4, PAP18, AT4G30097, AT2G44090, AT1G06860, AT2G13690, AT1G23450, AT5G10370, AT1G66530, AT4G37510, AT2G30120, AT3G52561, AT2G43990,
TRFL4, UKL2, AT2G33760, LHCB3, AT3G54070, MIR167a, SNI1, AT5G38210, CRCK3, AT5G22850, AT1G79170, AT5G13240, AT1G54680, AT2G32750, AT5G49530, AGL26, AT5G44375, cPT1, RAPTOR2, AT4G03723, AT2G43150, AT2G25190, AT2G24330, MPK3, AT5G55040,
PIT1, CPSUFE, AT1G25300, AT1G20360, AT5G39560, AT5G24510, SOS2, BRCC36A, AT5G41690, ASG1, AT2G03780, AT5G58020, AT4G09150, AT4G23390, AT3G28410, ARAB-1, COQ3, AT3G05940, bHLH34, AT3G09060, AT1G05540, PAB3, AT5G51630, EXO70A2, NRT2.7,
MOR1, AT1G32730, CYP76C7, AT5G43670, AT5G65205, AT2G27610, LINC1, AT3G07565, AT1G09010, AT5G15270, AT5G23400, Hsp81.4, AT5G52650, AT4G03580, AT4G02120, ESL1, MIR396a, CCR3, AT3G27150, SHA, AT4G11570, AT1G47765, AT5G46950, AT5G37475, AT1G51870,
PDE135, ZF14, AT1G70220, AT2G31370, OZF2, IRX14, AAE12, CYS2, SHM4, RP1, AT1G22860, UMAMIT41, AT5G62260, AT1G60240, AFP1, AT5G20000, DSI-1VOC, AT1G31258, AT3G20490, AT3G26910, TRO, LCR43, AT1G65850, AT5G43620, PDIL5-2,
AT1G68390, AT3G15490, VHA-A1, AT1G62770, AT3G43670, AT4G21170, AT2G35658, LARP1c, AT1G72530, TAA1, PAP3, AT5G07020, RFR1, AT2G16380, AT4G08240, MUB6, AT2G07215, DEL3, AT3G17060, AT1G44890, AT5G28288, AT2G32500, AT3G23605, AT4G01895, AT1G65200,
CLPP4, AT5G43830, AT3G43220, AT1G18810, PPC1, GSTZ2, AT1G64880, CDT1A, AT3G49520, HDG10, MEMB12, AT3G28660, AT2G16210, AT1G04171, AT2G47660, AT2G25910, AT3G45525, AT4G11655, KASI, AT1G47640, AT4G02530, AT2G32030, AT4G07515, RHD6, AT5G06450,
CXE16, AT5G65207, SWEET8, AT1G19160, PKP-ALPHA, AT1G72090, EXO70H5, AT5G39900, LCR60, AT4G28480, bHLH104, AT5G23110, TUA1, TOM20-3, AT3G03730, MIR169g, AT4G10220, EME1B, mMDH1, GT72B1, PAT1, AT4G21300, ADT4, WIT2, VIM1
